# aspartic-type endopeptidase inhibitor activity

Organism: Mus musculus
Source: Gene Ontology annotations
Aspect: molecular function
Evidence codes: IDA direct assay; IEA electronic annotation; IMP mutant phenotype; ISO sequence orthology

Binds to and stops, prevents or reduces the activity of aspartic-type endopeptidases.

Genes annotated directly (4):
- Crb2 (crumbs family member 2): enables, IEA; ISO
- Bin1 (bridging integrator 1): enables, IMP (has input Bace1; occurs in cerebral cortex neuron; part of negative regulation of amyloid-beta formation) PMID:27179792; ISO
- Sorl1 (sortilin-related receptor, LDLR class A repeats-containing): enables, IMP (part of negative regulation of amyloid precursor protein catabolic process; has input Bace1) PMID:18362153; IEA; ISO
- Prnp (prion protein): enables, IDA (has input Bace1; part of negative regulation of amyloid precursor protein catabolic process) PMID:17573534

Genes annotated directly: enables, ISO (5):
Gapdhrt, Gapdhrt2, Nlrp2, Gapdh, Wfdc2

Identifier: GO:0019828
Parent terms: is a endopeptidase inhibitor activity
